# TAF9B (TATA-box binding protein associated factor 9b)

Organism: Homo sapiens
Source: ChIP-Atlas target genes
Method: ChIP-seq peaks within 1 kb of the transcription start site, averaged over public experiments; at most 1,000 genes are listed

Genes ranked by mean peak score (1000):
ANP32E, TAF5, ABHD2, MRPL39, TAF6, CNPY4, RPL11, PBLD, HNRNPH3, HIF1A, TSC1, GFI1B, CHEK1, TMEM242, RPL31, KDM5C, RPS26, AGPAT4, UBIAD1, PCIF1, RIMOC1, DDX39B, RPS10-NUDT3, RPS10, MACO1,
UBE3B, SUPT7L, SLC4A1AP, RPL5, RPL37, RPS6, TANK, RPL7A, MED22, NMT1, DCAKD, RPS3A, BACH1, RPL15, NKIRAS1, UBE2L3, POLR2J3, SLC3A2, RPS3, EEF1G, RPL37A, ATAD2, NUP214, GOSR1, MRPS10,
RRP15, RPL38, ZC3H6, TMBIM6, MNAT1, PRRC2A, NELFA, THAP7, KMT2E, CCNI, SIX5, MYO9B, HAUS8, NSRP1, PPP1R8, ATXN7L2, MRPL1, BCL2L13, SF3B3, COG4, ATP5MF-PTCD1, ATP5MF, RPS15, MTF2, RPS7,
UQCC2, TRIP4, BRIX1, RPL10A, HMGCL, RPL29, RPL28, BMS1, TOP3B, DCAF8, NDUFS4, RBM28, CALM2, BRWD1, TNPO3, FUS, HSP90AB1, COQ9, CIAPIN1, WDR81, RPL34, ARL4A, CASC3, SLC1A5, PSMC3,
CCNL1, RPL36, PSMD8, TFAP4, MOCS3, DPM1, NAGK, ATP5MC2, PPIL2, NDUFAF1, SNRPB, CARD8, LRP6, RPLP1, RANBP3, RPL6, TOR1AIP1, EIF4A2, RPS4X, COQ5, RPL7, RDH10, RPS15A, CTNNB1, ZNF595,
DDX6, GTF3C5, MMADHC, OGA, OGDH, RPSA, MBTPS2, RPL23A, RPL13, NACA, COPS4, EIF2D, RPL27, USE1, NME1-NME2, NME1, RBM15, PRAME, SNRNP70, PSMD5, ZWILCH, RPL4, MITD1, PTMA, TATDN3,
SEC24C, NSL1, ZNF391, MRPL48, SLC30A6, RPL41, EEF2, AP1G1, GRIPAP1, VPS52, RPS18, RBM34, SNRPE, RPS28, NDUFA7, NADK, RPS8, INTS7, DTL, RPS14, LZTR1, SSBP1, AP3S2, RPRD2, RPL24,
CHCHD2, SUGCT, MPLKIP, LRCH3, SF3A3, PFDN5, RBM3, ZC3HC1, MRPL40, HIRA, UBC, EIF4B, PNRC2, EEF1AKMT4-ECE2, EEF1AKMT4, ALG3, MTRFR, MED15, NOL8, CENPP, NUP155, UBN2, BEX4, RPL23, STK40,
STAT2, RPS24, RPL9, RINT1, LIAS, VPS25, NPM1, DPY19L4, KLHL20, RPS27, SAR1B, TRUB2, COQ4, PODNL1, DCAF15, RPL13A, SMIM30, MRPL27, EME1, HBS1L, ST7L, CAPZA1, NRDC, UFC1, SRSF3,
TM2D1, TJAP1, CRKL, CSDE1, COPZ1, ZBTB37, RPL17-C18orf32, RPL17, RNF121, LOC100133315, ISG20, CCNC, EIF1AD, BANF1, NDUFS2, MAN2C1, EIF3E, IQCH, AAGAB, NKIRAS2, DNAJC7, ZNF2, PRDX1, NUP54, PMPCA,
MCU, ENTR1, RACK1, TRA2B, SIRT4, KRR1, GOLGA3, WARS2, TM9SF4, SPAG9, REXO4, GTF3C6, KMT2D, EIF3G, WDR74, CCDC90B, BTG2, TOPORS, TZMP1, FOXJ3, DMAC2, SRSF7, UBB, NOP16, MPDU1,
LOC100996842, HIGD2A, COMMD1, CCT4, PSAP, ELOB, SFPQ, TRDMT1, RPL18A, PCNT, C21orf58, PHRF1, FAM53C, DCTN4, CDC25C, WASHC2C, IPO9, EIF3D, PAXBP1, RPL10, RBM14-RBM4, RBM14, CSNK1G3, CEP20, ZSCAN25,
LOC389831, RSL1D1, NSUN4, PLEKHM3, HEXIM2, NDUFS3, KBTBD4, TMEM87A, GANC, STX18, VCF1, CCDC59, PUM1, NIP7, COG8, ETAA1, ELAPOR2, PSMD12, ZFAND3, EMSY, MED1, OGT, RPS2, NMNAT1, LZIC,
CZIB, PEX3, ADAT2, RPL12, LRSAM1, H4C11, NUFIP2, MRPL42, MED4, DNAJA3, ZMAT2, C14orf119, ACIN1, ZNF621, PRADC1, CCT7, TSLIG3B, APLP2, ERCC6L2, S100A2, RPL32, CDKAL1, SLC25A16, IST1, RPL35A,
DRC9, NR1H3, ACP2, CYCS, RPS16, GPATCH3, USP21, PPP4R3A, CCDC88A, UTP11, ITPR1, RPL35, ARPC5L, MRPS7, GGA3, AZIN1, DOHH, NDUFA5, RAVER1, ACYP2, HEXIM1, SOCS1, GP1BB, STXBP3, MRPS18B,
CLTC, ZNF92, ZCCHC4, DDX1, ZNF408, ARHGAP1, RPTOR, CWF19L2, TAF15, ATF3, RPS5, MDM4, PRMT5, MYSM1, FAM133B, ZSWIM1, TEFM, MAF1, DNAJB2, MKLN1, MYH7B, GSS, RBSN, TAF8, PAK4,
NUP205, SPTLC1, ATP5F1B, DYNC2I2, AP3S1, TIMM17A, TMEM41A, RPL8, MLH1, EPM2AIP1, ZNF561, PSMA2, MRPL32, EIF4E, KHDC4, GPN1, CCDC121, PCF11, SZT2, MED8, MRPL20, SLC39A7, RXRB, YARS1, S100PBP,
CDK12, ANKRD13A, MRPS14, IMMP1L, ELP4, YWHAE, PPP2R1A, LRRC37A3, TMEM140, PTCD2, MRPS27, CCT2, PTCD3, POLR1A, NDUFA12, LIN9, THUMPD3, ACBD6, UBE2D3, AMD1, MTBP, MRPL13, INTS12, GSTCD, KNTC1,
CYP51A1, SLC35A4, APBB3, GABPB2, S100A13, CHTOP, TSNAXIP1, RPLP0, RANBP10, MRPL21, IGHMBP2, TBL1X, METTL1, EEF1AKMT3, TUBB4B, TSSK6, SEC22B, NDUFA13, AKAP9, P2RX6, NOP53, KANSL2, TMEM209, NET1, TOMM6,
TXNIP, RPL3, RBX1, ARMC5, DBT, CCDC12, NOB1, MED24, KCTD9, CDCA2, ZBTB45, XRRA1, SPCS2, MPHOSPH10, MCEE, CEP350, HUS1, ZCCHC10, SMDT1, FASTKD4, STMP1, RSBN1L, TAF3, OTUB1, OCIAD1,
CSRNP1, RNPS1, RPUSD4, SIRAL1, TBCC, BICRAL, STX5, COPS5, PPWD1, CENPK, NUF2, REXO5, ERI2, DGCR8, JMJD1C, INTS5, TFRC, RPL36A-HNRNPH2, RPL36A, BTK, SF3B5, UQCRB, SF3B2, ANAPC5, TTC17,
MED28, ELP3, E2F6, ZNF207, EXOSC3, ABCF1, EEF1A1, MYL6, ARL14EP, PSMB7, THAP9, SEC31A, MTERF1, SDHAF2, CPSF7, JUN, USF1, SLC7A11, RPS27L, CDK13, CPPED1, USP54, NDUFV3, RTL10, GNB1L,
POLR2C, HNRNPA0, NDUFB1, CPSF2, ATF4, TMEM94, POLDIP3, GTSF1, CDC6, COA1, WASF2, H4C12, DNAJB12, SPHK2, RPL18, ZNF770, TRAPPC8, SCFD1, ITGB3BP, EFCAB7, ZNF451, HTRA2, GBA1, TOMM7, MCL1,
ACTR3, PMF1-BGLAP, PMF1, CNOT4, AQR, VDAC2, NCAPH2, LMF2, ZNF497, ZNFX1, TARDBP, LUC7L2, CCDC8, ZNF335, TMA16, H4C8, IFT56, OXA1L, CWC22, COPS6, ATP5PO, PRPF38B, TIMM22, RRN3, MAPK6,
COX7A2, USP9X, COX10, GTF2H3, EIF2B1, LATS1, PSMC5, NFU1, FTSJ3, CSNK1D, HARS2, HARS1, TGIF1, BZW2, ANKMY2, TOMM22, FXR1, FAF2, MRPL58, RPL26, HDAC4, BABAM1, SDHC, TTI2, RCC1,
SARNP, RPL22L1, ORMDL2, MRPL16, DMTN, GORAB, DIABLO, AARS2, HNRNPA1, CBX5, BTG1, RBL1, SLC71A1, DLAT, RSRP1, MED21, HK1, TTC4, TBCE, GTF2B, ERAL1, GNPAT, FSAF1, STX16, WDR33,
SELENOF, HS2ST1, BCLAF1, HNRNPM, GABPB1, CCNG2, H2BC12, H2AC12, SUPT6H, SDF2, E2F3, TMEM87B, ZNF74, HNRNPAB, TBP, PSMB1, MIS18A, ANKRD13C, ZSCAN30, TBC1D15, RSF1, AAMDC, SEC62, NEU1, WAC,
MRTO4, EMC1, MAPK1, DHDDS, ZSCAN9, PPP1R12B, OIP5, NUSAP1, MRPS35, JAGN1, ASCC1, ANAPC16, UCHL5, TAF12, RO60, TRMT11, NUP188, DOLK, RAB7A, PCCB, TRAF7, SS18, INO80C, TUBD1, RPS6KB1,
GPKOW, PEAK1, HMG20A, SLC4A2, SFSWAP, CDK5, KRT18, FAM149B1, ECD, MED23, ZMPSTE24, SPNS1, TMEM168, SNRPD2, SLC15A4, QPCTL, COX8A, RLF, PC, EIF4G2, NCSTN, COPA, BRK1, KRABD5, SEPTIN2,
HDLBP, TUT1, RITA1, NOTCH2NLA, DDX54, UBAP1, IKBKG, COA6, IPO11, GPBP1, WTAP, SOD2, SNRNP35, AKIRIN2, LMAN2, CDK4, TAX1BP3, OAZ1, EMC6, MKRN3, BRPF1, SUB1, SLX9, EXOSC2, PSMD14,
THOC2, PIGL, LSM8, STYXL1, MRPL45, SLC24A1, INTS14, ADARB1, TCF3, RBM8A, SPRTN, EXOC8, SLIRP, PMPCB, ALKBH1, VWA7, TRA2A, BAGE4, BAGE3, BAGE, CDC23, TENT5C, KDM2A, VPS13B, LAMTOR5,
USP28, KDM1A, NDUFB5, MRPL47, DCP1A, GTF2H5, DDX5, CASS4, SART3, ISCU, FERMT3, WDR48, SCN11A, MRPS28, STRIP2, SEC13, CAPZA2, DRC8, TCP1, MRPL18, ZKSCAN1, RPL27A, RAD23B, MICU1, MFN2,
SMG8, BAG6, SUMF1, ZC3H15, IER5, TPGS1, GTF2H2C, DDX46, CACYBP, ABT1, GTF2H2, TXNDC15, TMEM128, SRCAP, LOC730183, AIP, ZDHHC17, NDUFB3, HYCC2, TOMM40L, EIF1, OSER1, NAPA, MAST2, PWWP2A,
GTF2A2, ASH1L, SNRPD3, PHF5A, MGAT1, GUCD1, DNAJC30, BUD23, ACO2, YIPF3, POLR1C, GGPS1, ARID4B, RNF40, CFAP119, UHMK1, TMEM267, YIPF6, STAM2, ANKHD1-EIF4EBP3, ANKHD1, SEPTIN7, PFDN2, NIT1, CDK19,
PSMB4, QTRT1, PFDN4, PURB, ARL15, RPL14, NBEAL2, DUS2, DDX28, NDUFS5, GEMIN7, PSMD11, INKA2, DDX20, ASH2L, HNRNPA3, SDHD, ACTL6A, SYNCRIP, STAT6, DCAF10, SLC35A3, VAMP4, NUP133, GPR107,
ZNF830, NGRN, CSNK1A1, CCT6B, SDHB, MRPL22, USP48, TCERG1, NFYC, EXOC4, COX6A1, MRPS33, H2AZ1, FAM204A, GSTK1, ZNF574, ZMAT5, UQCR10, ZZZ3, FEM1A, EIF2S3, PSMB6, HNRNPC, PSMD4, POLR3B,
PLK3, MARCHF7, ZCCHC17, UBE2B, SNRPD1, SNRNP40, CDKL3, AGO1, TMEM217, TBC1D22B, GADD45B, TOMM5, HCFC2, GLT8D2, NCAM2, HSPA9, C22orf39, THAP5, DNAJB9, DDX19B, AARS1, SNX17, EIF2B4, TATDN1, NDUFB9,
SERBP1, NDUFS6, DR1, MCRS1, CD63, SREBF2, RPS11, MCM7, AP4M1, PEX19, NUP107, C19orf48P, AURKAIP1, TOB2, SAYSD1, TMEM69, ZNF121, PPIH, PPP4R3B, CHCHD5, ARG2, SMN2, SMN1, RNF6, FASTK,
TIGD4, MYL12A, CHM, ARFIP1, ZNF260, RPP21, LMAN1, KAT5, EIF2B5, DYNLT4, RIOK1, CAGE1, BTBD19, ZNF669, RFXANK, BORCS8, TGDS, NOCT, CBFB, SAMD4A, SPC24, RAD9A, SDF2L1, HSPA1B, GTF2H2C_2,
TMEM18, THOC1, SF3B6, FAM228B, AQP3, ANKRD17, HEMK2, TXN, RBBP5, ALG1, MRPS11, MRPL46, DPY30, COX5B, BDP1, XPC, TIMM44, RTEL1, PPIL1, MRPS18C, METTL18, LSM3, HELQ, FIRRM, ATP6V1B2
